microRNA set: DHDDS
Species: Homo sapiens
Database: miEAA, miRTarBase mature

microRNAs (26):
hsa-miR-1273h-5p, hsa-miR-149-3p, hsa-miR-30b-3p, hsa-miR-30c-1-3p, hsa-miR-30c-2-3p, hsa-miR-3122, hsa-miR-3689a-3p, hsa-miR-3689b-3p, hsa-miR-3689c, hsa-miR-3913-5p, hsa-miR-4316, hsa-miR-450a-1-3p, hsa-miR-4710, hsa-miR-4728-5p, hsa-miR-5008-5p, hsa-miR-6089, hsa-miR-6513-5p, hsa-miR-6779-5p, hsa-miR-6780a-5p, hsa-miR-6785-5p, hsa-miR-6788-5p, hsa-miR-6799-5p, hsa-miR-6804-5p, hsa-miR-6883-5p, hsa-miR-7106-5p,
hsa-miR-887-5p
